# multivulva

Organism: Caenorhabditis elegans
Source: WormBase phenotype annotations

Multiple vulva-like protrusions are present along the ventral side of the animal. In C. elegans, this is usually a result of all six vulval precursor cells adopting primary or secondary vulval fates.

Genes whose perturbation gives this phenotype (229):
- ada-2: (RNAi) WBPaper00029258
- adss-1: (RNAi) WBPaper00004651
- AH10.10 (ncRNA): (RNAi) WBPaper00006430
- AH10.4: (RNAi) WBPaper00006430
- ajm-1: (RNAi) WBPaper00035979
- apc-11 (Anaphase-promoting complex subunit 11): (RNAi) WBPaper00028987
- apr-1: (RNAi) WBPaper00005277
- arl-5: (RNAi) WBPaper00026636; (RNAi) WBPaper00028381
- arp-6: (RNAi) WBPaper00027634
- arx-5: (RNAi) WBPaper00029258
- asb-1: (RNAi) WBPaper00028987
- ash-2: (RNAi) WBPaper00029258; (RNAi) WBPaper00035979
- athp-2: (RNAi) WBPaper00027681
- bec-1: (RNAi) WBPaper00026705
- C09G4.4: (RNAi) WBPaper00027634
- C32F10.4: (RNAi) WBPaper00029258
- C33D12.17: (allele) WBPaper00032309
- C37F5.2: (allele) WBPaper00000762; (allele) WBPaper00024367
- C47D12.2: (RNAi) WBPaper00013412
- C49A1.11: (allele) WBPaper00026796
- cam-2: (allele) WBPaper00002978
- ccar-1: (RNAi) WBPaper00006348
- cdc-42: (RNAi) WBPaper00005654; (RNAi) WBPaper00024497
- cdk-8: (allele) WBPaper00048990; (RNAi) WBPaper00031331
- cdt-2: (RNAi) WBPaper00037735
- ceh-10: (allele) WBPaper00002978
- ceh-20 (Homeobox protein ceh-20): (RNAi) WBPaper00005654; (RNAi) WBPaper00025016; (RNAi) WBPaper00028766
- ceh-31: (allele) WBPaper00032309
- cfp-1: (RNAi) WBPaper00027634
- chp-1: (RNAi) WBPaper00003759
- cids-1: (RNAi) WBPaper00032289
- cids-2: (RNAi) WBPaper00032289
- cki-2: (RNAi) WBPaper00034720
- cpf-1: (RNAi) WBPaper00032289
- cpf-2: (RNAi) WBPaper00032289
- cpsf-1 (Cleavage/polyadenylation specificity factor A subunit C-terminal domain-containing protein;putative cleavage and polyadenylation specificity factor subunit 1): (RNAi) WBPaper00032289
- cpsf-2: (RNAi) WBPaper00032289
- cpsf-4: (RNAi) WBPaper00032289
- crn-2: (RNAi) WBPaper00027634
- cth-2: (RNAi) WBPaper00027634
- dcp-66: (RNAi) WBPaper00004402; (RNAi) WBPaper00006395
- dep-1: (RNAi) WBPaper00025197
- die-1: (RNAi) WBPaper00005654
- din-1: (RNAi) WBPaper00027756
- dli-1: (RNAi) WBPaper00005654
- dpl-1: (RNAi) WBPaper00004635
- dpy-22: (RNAi) WBPaper00031331
- dpy-30 (Dosage compensation protein dpy-30): (RNAi) WBPaper00027634
- dve-1: (RNAi) WBPaper00027756
- eff-1: (allele) WBPaper00005122
- efl-1: (RNAi) WBPaper00026636; (RNAi) WBPaper00028381; (RNAi) WBPaper00032089
- efl-2: (RNAi) WBPaper00004635
- egl-43: (RNAi) WBPaper00028986
- ekl-4: (RNAi) WBPaper00027634
- elac-2: (RNAi) WBPaper00006401
- elk-2: (RNAi) WBPaper00006395; (RNAi) WBPaper00026769; (RNAi) WBPaper00006382; 2 more
- epc-1: (RNAi) WBPaper00013412
- epi-1: (allele) WBPaper00002978; (RNAi) WBPaper00005654
- eps-8: (RNAi) WBPaper00027756
- eya-1: (allele) WBPaper00026796
- F01G12.t1: (RNAi) WBPaper00006388
- F31E3.2: (RNAi) WBPaper00028766
- fbf-1: (RNAi) WBPaper00028346
- fbf-2: (RNAi) WBPaper00028346
- gei-4: (RNAi) WBPaper00026636
- gfl-1: (RNAi) WBPaper00027634
- gld-1: (RNAi) WBPaper00028346
- gldi-8 (C2H2-type domain-containing protein): (RNAi) WBPaper00013412
- glp-1: (allele) WBPaper00001007; (allele) WB:WBVar00095073
- gtbp-1: (RNAi) WBPaper00027634
- gut-2: (RNAi) WBPaper00029258
- H39E23.2 (T20D4.11-like domain-containing protein): (RNAi) WBPaper00006430
- H39E23.3: (RNAi) WBPaper00006430
- ham-3: (RNAi) WBPaper00027756
- hcf-1: (RNAi) WBPaper00027634
- hda-1: (RNAi) WBPaper00026636; (RNAi) WBPaper00003329
- hecd-1: (RNAi) WBPaper00027634
- hmg-1.2: (RNAi) WBPaper00027756
- hpl-2: (allele) WBPaper00038257; (RNAi) WBPaper00005176
- htz-1: (RNAi) WBPaper00027634
- isw-1: (RNAi) WBPaper00027634; (RNAi) WBPaper00027681
- K01G5.13: (allele) WBPaper00038257
- let-19: (allele) WBPaper00048990; (RNAi) WBPaper00024228; (RNAi) WBPaper00031331
- let-23: (allele) WBPaper00000762; (allele) WBPaper00002375
- let-418: (allele) WBPaper00045697
- let-504: (RNAi) WBPaper00026636
- let-526 (ARID domain-containing protein): (RNAi) WBPaper00027634
- let-60: (allele) WBPaper00000762; (allele) WBPaper00002148; (allele) WBPaper00002811; 3 more
- lin-1: (allele) WBPaper00000762; (allele) WBPaper00002125; (allele) WBPaper00006388; 7 more
- lin-12: (allele) WBPaper00000762; (allele) WBPaper00001306; (allele) WBPaper00028987; 1 more
- lin-13: (allele) WBPaper00000762; (RNAi) WBPaper00004202
- lin-15: (allele) WBPaper00000762
- lin-15A: (allele) WBPaper00000762; (allele) WBPaper00004202; (RNAi) WBPaper00024215; 7 more
- lin-15B (Protein lin-15B): (allele) WBPaper00000762; (RNAi) WBPaper00005176; (RNAi) WBPaper00026636; 2 more
- lin-17: (allele) WBPaper00000762; (allele) WBPaper00002543
- lin-18: (allele) WBPaper00000762
- lin-2: (allele) WBPaper00000762
- lin-29: (RNAi) WBPaper00027756
- lin-3: (RNAi) WBPaper00024876; (RNAi) WBPaper00027025
- lin-31 (Protein lin-31): (allele) WBPaper00000762; (RNAi) WBPaper00005654; (RNAi) WBPaper00006395; 2 more
- lin-35: (RNAi) WBPaper00026636; (RNAi) WBPaper00029258; (RNAi) WBPaper00028349; 2 more
- lin-36: (RNAi) WBPaper00026636; (RNAi) WBPaper00028381
- lin-37: (RNAi) WBPaper00028753; (RNAi) WBPaper00029258
- lin-39 (Homeobox protein lin-39): (RNAi) WBPaper00005654; (RNAi) WBPaper00028766
- lin-40: (RNAi) WBPaper00006395; (RNAi) WBPaper00026636; (RNAi) WBPaper00029258
- lin-41: (RNAi) WBPaper00031590
- lin-52 (Protein lin-52): (RNAi) WBPaper00005861; (RNAi) WBPaper00026636; (RNAi) WBPaper00028381
- lin-53 (putative histone-binding protein lin-53): (RNAi) WBPaper00026636; (RNAi) WBPaper00003329
- lin-54: (RNAi) WBPaper00028753; (RNAi) WBPaper00026636
- lin-61 (Protein lin-61): (allele) WBPaper00029251; (RNAi) WBPaper00026636; (RNAi) WBPaper00028381
- lin-65: (RNAi) WBPaper00026636; (RNAi) WBPaper00027336; (RNAi) WBPaper00028381
- lin-7: (allele) WBPaper00000762
- lin-9: (RNAi) WBPaper00026636; (RNAi) WBPaper00028349; (RNAi) WBPaper00028369; 1 more
- lon-2: (RNAi) WBPaper00028381
- lsm-4: (RNAi) WBPaper00029258
- lst-2: (RNAi) WBPaper00006348
- lst-4: (RNAi) WBPaper00006348
- M03C11.3: (RNAi) WBPaper00027634
- mab-21: (RNAi) WBPaper00028987
- mdt-6: (RNAi) WBPaper00004853
- mep-1: (RNAi) WBPaper00025140; (RNAi) WBPaper00026636; (RNAi) WBPaper00029258; 1 more
- mes-2: (RNAi) WBPaper00027634
- mes-3: (RNAi) WBPaper00027634
- mes-4: (RNAi) WBPaper00027634
- mes-6: (RNAi) WBPaper00027634
- met-1: (allele) WBPaper00030864
- met-2: (allele) WBPaper00030864; (RNAi) WBPaper00026636; (RNAi) WBPaper00028381
- mig-2: (allele) WBPaper00002978
- mpk-1: (allele) WBPaper00061535; (RNAi) WBPaper00027025
- mrg-1: (RNAi) WBPaper00027634
- mys-1 (Histone acetyltransferase Tip60 homolog): (RNAi) WBPaper00013412
- mys-4: (RNAi) WBPaper00027634
- nekl-2: (RNAi) WBPaper00027756
- nfya-1: (RNAi) WBPaper00062189
- noah-1 (uncharacterized protein): (RNAi) WBPaper00004402
- nol-58: (RNAi) WBPaper00005599
- nono-1: (RNAi) WBPaper00032289
- npa-1: (RNAi) WBPaper00013412
- nrd-1: (RNAi) WBPaper00032289
- nurf-1: (RNAi) WBPaper00027681
- orc-2 (Origin recognition complex subunit 2): (RNAi) WBPaper00004651
- osm-11: (allele) WBPaper00032102
- pap-1: (RNAi) WBPaper00032289
- par-1 (Serine/threonine-protein kinase par-1): (RNAi) WBPaper00006430
- par-2: (RNAi) WBPaper00005654
- par-3: (RNAi) WBPaper00005654
- pas-5 (Proteasome subunit alpha type-5): (allele) WBPaper00032182
- pash-1: (RNAi) WBPaper00005599
- pbrm-1: (RNAi) WBPaper00027756
- pfd-4: (RNAi) WBPaper00027634
- phf-15: (RNAi) WBPaper00027634
- pitr-1: (RNAi) WBPaper00004651
- pkc-3: (RNAi) WBPaper00005654
- pole-3: (RNAi) WBPaper00027681
- pole-4: (RNAi) WBPaper00027681
- polq-1 (DNA polymerase theta): (allele) WBPaper00002978
- pop-1: (RNAi) WBPaper00029258
- prp-8: (allele) WBPaper00032287
- pry-1: (allele) WBPaper00005278; (allele) WBPaper00026863
- puf-8: (RNAi) WBPaper00028346
- rbbp-5: (RNAi) WBPaper00035979
- rbr-2 (Lysine-specific demethylase rbr-2): (allele) WBPaper00045697; (RNAi) WBPaper00029134
- ref-1: (allele) WBPaper00004710
- rom-1: (RNAi) WBPaper00024876
- rpb-11: (RNAi) WBPaper00026636
- rpn-10: (RNAi) WBPaper00027634
- rpn-12: (RNAi) WBPaper00027634
- rsp-6 (putative splicing factor, arginine/serine-rich 6): (RNAi) WBPaper00032289
- rsr-2: (RNAi) WBPaper00029258
- sams-3: (RNAi) WBPaper00027634
- sdc-2: (RNAi) WBPaper00027756
- sel-2: (RNAi) WBPaper00028987
- set-16: (RNAi) WBPaper00035979
- sin-3: (RNAi) WBPaper00027634
- sma-4: (RNAi) WBPaper00028381
- smo-1: (RNAi) WBPaper00025140; (RNAi) WBPaper00026636
- snr-1: (RNAi) WBPaper00029258
- snr-2: (RNAi) WBPaper00029258
- snr-3: (RNAi) WBPaper00029258
- snr-4: (RNAi) WBPaper00029258
- snr-5: (RNAi) WBPaper00029258
- snr-6: (RNAi) WBPaper00029258
- snr-7: (RNAi) WBPaper00029258
- sod-1: (RNAi) WBPaper00006232
- sod-4 (Extracellular superoxide dismutase;Superoxide dismutase): (RNAi) WBPaper00006232
- sop-3: (RNAi) WBPaper00031331
- spd-2: (allele) WBPaper00003120
- sptl-1: (RNAi) WBPaper00026799
- srf-4: (allele) WBPaper00001576
- srf-8: (allele) WBPaper00001576
- srf-9: (allele) WBPaper00001576
- srrt-1: (RNAi) WBPaper00026636
- ssb-1: (RNAi) WBPaper00005599
- stu-15: (allele) WBPaper00003120
- sumv-1: (RNAi) WBPaper00027634
- sumv-2: (RNAi) WBPaper00027634
- sur-2: (allele) WBPaper00024311
- sur-7: (RNAi) WBPaper00006388
- T07E3.3: (RNAi) WBPaper00027634
- T27C4.7: (RNAi) WBPaper00029258
- tftc-3: (RNAi) WBPaper00027634
- tftc-5: (RNAi) WBPaper00027634
- tmem-17: (RNAi) WBPaper00028753
- trr-1: (RNAi) WBPaper00013412; (RNAi) WBPaper00026636
- uba-2: (RNAi) WBPaper00026636; (RNAi) WBPaper00028381
- ubc-9: (RNAi) WBPaper00025140; (RNAi) WBPaper00026636
- unc-22 (Twitchin;non-specific serine/threonine protein kinase): (RNAi) WBPaper00028381
- unc-64: (allele) WB:WBVar00143056
- unc-73: (allele) WBPaper00002978
- usp-46: (RNAi) WBPaper00029258
- usp-48: (RNAi) WBPaper00027634
- utx-1: (RNAi) WBPaper00035912; (RNAi) WBPaper00035979
- vab-8: (allele) WBPaper00002978
- vav-1 (Protein vav;Protein vav-1): (RNAi) WBPaper00026909
- vps-72: (RNAi) WBPaper00027634
- W03G1.11: (RNAi) WBPaper00006430
- W05H5.2: (RNAi) WBPaper00006430
- wdr-5.1: (RNAi) WBPaper00027634; (RNAi) WBPaper00035979
- wrt-4 (Warthog protein 4 N-product): (RNAi) WBPaper00026841
- wrt-7: (RNAi) WBPaper00026841
- Y111B2A.34: (RNAi) WBPaper00013412
- Y57G11C.56: (RNAi) WBPaper00006430
- zfp-1: (RNAi) WBPaper00027634
- zfp-3: (RNAi) WBPaper00032289
- zhit-1 (HIT-type domain-containing protein): (RNAi) WBPaper00027634
- zhit-3 (Box C/D snoRNA protein 1): (RNAi) WBPaper00027634
- ZK1127.3: (RNAi) WBPaper00027634
- ZK632.9: (RNAi) WBPaper00026636; (RNAi) WBPaper00028381
- zyg-1: (allele) WBPaper00003120

Identifier: WBPhenotype:0000700
Synonyms: overinduced
Parent terms: is a vulval cell induction increased; is a organ phenotype
